protein secretion
Drosophila melanogaster, Gene Ontology annotations

The controlled release of proteins from a cell.

Identifier: GO:0009306
Parent terms: is a protein transport; is a secretion by cell; is a establishment of protein localization to extracellular region; is a protein localization to extracellular region
Child terms with annotated genes: secretion of lysosomal enzymes (3); Wnt protein secretion (2); basolateral protein secretion (3)
Aspect: biological process
Evidence codes: IBA biological aspect of ancestor; IEA electronic annotation; IGI genetic interaction; IMP mutant phenotype

Genes annotated directly (36):
- Atg6 (Autophagy-related 6): involved in, IMP PMID:23406899
- Bet3 (Blocked early in transport 3): involved in, IGI with Rab1 PMID:29935791
- CG5021 (uncharacterized protein): involved in, IBA
- deltaCOP (Coat Protein (coatomer) delta): involved in, IMP PMID:18398480
- dia (diaphanous): involved in, IMP PMID:19531358
- Doa (Darkener of apricot): involved in, IMP PMID:16452979
- eIF3m (eukaryotic translation initiation factor 3 subunit m): involved in, IMP PMID:16452979
- gammaCOP (Coat Protein (coatomer) gamma): involved in, IMP PMID:18398480; IMP PMID:18802472
- garz (gartenzwerg): involved in, IMP PMID:22349697
- gry (gryzun): involved in, IMP PMID:26658841
- Ir48c (Ionotropic receptor 48c): involved in, IMP PMID:16452979
- Klp61F (Kinesin-like protein at 61F): involved in, IMP PMID:16452979
- ksh (kish): involved in, IMP PMID:26658841; IBA
- Madm (MLF1-adaptor molecule): involved in, IMP PMID:16452979
- Nha2 (Na[+]/H[+] hydrogen antiporter 2): involved in, IMP PMID:16452979
- pst (pastrel): involved in, IMP PMID:16452979
- puc (puckered): involved in, IMP PMID:16452979
- Rab1 (Rab1): involved in, IMP PMID:18430724; IGI with Rab1 PMID:29935791
- Rab2 (Rab2): involved in, IGI with Rab1 PMID:29935791
- Rab9Fb (Rab at 9Fb): involved in, IGI with Rab1 PMID:29935791
- Sec23 (Secretory 23): involved in, IMP PMID:20520821
- Sec24CD (Secretory 24CD): involved in, IMP PMID:20045324; IMP PMID:20520821
- Tango1 (Transport and Golgi organization 1): involved in, IMP PMID:16452979; IBA
- Tango10 (Transport and Golgi organization 10): involved in, IMP PMID:16452979
- Tango11 (Transport and Golgi organization 11): involved in, IMP PMID:16452979
- Tango14 (Transport and Golgi organization 14): involved in, IMP PMID:16452979
- Tango2 (Transport and Golgi organization 2): involved in, IMP PMID:16452979; IBA
- Tango4 (Transport and Golgi organization 4): involved in, IMP PMID:16452979
- Tango5 (Transport and Golgi organization 5): involved in, IMP PMID:16452979
- Tango6 (Transport and Golgi organization 6): involved in, IMP PMID:16452979; IBA
- Tango8 (Transport and Golgi organization 8): involved in, IMP PMID:16452979
- Tango9 (Transport and Golgi organization 9): involved in, IMP PMID:16452979
- tbc (trabuco): involved in, IGI with Rab1 PMID:29935791
- Tpst (Tyrosylprotein sulfotransferase): involved in, IMP PMID:16452979
- Use1 (Unconventional SNARE in the ER 1): involved in, IMP PMID:16452979
- wbl (windbeutel): involved in, IEA

Further genes annotated to more specific terms (8):
Syx1A, Syt1, por, wls, Ehbp1, Crag, Rab39, Rab10
